Organism: Bos taurus
Source: Gene Ontology annotations
Aspect: biological process
Evidence codes: IBA biological aspect of ancestor

Genes annotated directly (1):
- BORCS5 (BLOC-1 related complex subunit 5): involved in, IBA

GO term: positive regulation of anterograde synaptic vesicle transport
Any process that activates or increases the frequency, rate or extent of anterograde synaptic vesicle transport.
Identifier: GO:1903744
Synonyms: up regulation of anterograde synaptic vesicle transport; up-regulation of anterograde synaptic vesicle transport; upregulation of anterograde synaptic vesicle transport
Parent terms: is a positive regulation of vesicle transport along microtubule; is a positive regulation of synaptic vesicle transport; is a regulation of anterograde synaptic vesicle transport
Regulates: positively regulates anterograde synaptic vesicle transport
